Organism: Canis lupus familiaris
Source: Gene Ontology annotations
Aspect: biological process
Evidence codes: IBA biological aspect of ancestor; IEA electronic annotation

Genes annotated directly (2):
- SRM: involved in, IBA; IEA
- AMD1 (adenosylmethionine decarboxylase 1): involved in, IEA

GO term: spermidine biosynthetic process
The chemical reactions and pathways resulting in the formation of spermidine, N-(3-aminopropyl)-1,4-diaminobutane.
Identifier: GO:0008295
Synonyms: spermidine anabolism; spermidine biosynthesis; spermidine formation; spermidine synthesis
Parent terms: is a polyamine biosynthetic process; is a spermidine metabolic process
